Paclitaxel
Homo sapiens, Harmonizome dataset DrugBank Drug Targets

A tetracyclic diterpenoid isolated originally from the bark of the Pacific yew tree, Taxus brevifolia. It is a mitotic inhibitor used in cancer chemotherapy. Note that the use of the former generic name 'taxol' is now limited, as Taxol is a registered trade mark. (Chemical Entities of Biological Interest Ontology, CHEBI_45863)

Link: http://www.drugbank.ca/drugs/DB01229
Set type: drug
Association: protein-drug associations by manual literature curation
Measurement: association by literature curation

Genes (15):
- CYP1B1 (cytochrome P450 family 1 subfamily B member 1)
- BCL2 (BCL2 apoptosis regulator)
- ABCC2 (ATP binding cassette subfamily C member 2)
- NR1I2 (nuclear receptor subfamily 1 group I member 2)
- ABCG2 (ATP binding cassette subfamily G member 2 (JR blood group))
- CYP19A1 (cytochrome P450 family 19 subfamily A member 1)
- MAP4 (microtubule associated protein 4)
- MAPT (microtubule associated protein tau)
- SLCO1B3 (solute carrier organic anion transporter family member 1B3)
- ABCC1 (ATP binding cassette subfamily C member 1 (ABCC1 blood group))
- MAP2 (microtubule associated protein 2)
- CYP3A7 (cytochrome P450 family 3 subfamily A member 7)
- TUBB1 (tubulin beta 1 class VI)
- ABCC10 (ATP binding cassette subfamily C member 10)
- ABCB11 (ATP binding cassette subfamily B member 11)
